Curated Gene Ontology annotations of one organism
Evidence codes: IEP expression pattern; ISS sequence or structural similarity

calcium ion binding (molecular function, GO:0005509)
- SYT1 (Synaptotagmin-1): enables, ISS

phospholipid binding (molecular function, GO:0005543)
- SYT1: enables, ISS

adenylate cyclase-activating G protein-coupled receptor signaling pathway (biological process, GO:0007189)
- VIP (Glucagon / GIP / secretin / VIP family domain-containing protein): involved in, ISS (occurs in cerebral cortex)

angiogenesis (biological process, GO:0001525)
- IL8 (C-X-C motif chemokine): involved in, ISS (occurs in chorioallantoic membrane)

lymphocyte chemotaxis (biological process, GO:0048247)
- IL8: involved in, ISS (occurs in chorioallantoic membrane)

mRNA stabilization (biological process, GO:0048255)
- VIP: involved in, ISS

macrophage chemotaxis (biological process, GO:0048246)
- IL8: involved in, ISS (occurs in chorioallantoic membrane)

monocyte chemotaxis (biological process, GO:0002548)
- IL8: involved in, ISS (occurs in chorioallantoic membrane)

myofibroblast differentiation (biological process, GO:0036446)
- IL8: involved in, ISS

negative regulation of fibroblast proliferation (biological process, GO:0048147)
- IL8: involved in, ISS

positive regulation of dendrite extension (biological process, GO:1903861)
- SYT1: involved in, ISS

positive regulation of gene expression (biological process, GO:0010628)
- IL8: involved in, ISS (has input UniProtKB:F1NJ08; occurs in fibroblast; has input UniProtKB:P08023; occurs in fibroblast)

prolactin secretion (biological process, GO:0070459)
- VIP: involved in, ISS

regulation of calcium ion-dependent exocytosis (biological process, GO:0017158)
- SYT1: involved in, ISS

regulation of hormone secretion (biological process, GO:0046883)
- SYT1: involved in, IEP PMID:25146222; involved in, IEP PMID:25049869

regulation of regulated secretory pathway (biological process, GO:1903305)
- SYT1: involved in, ISS

response to calcium ion (biological process, GO:0051592)
- SYT1: involved in, ISS

response to cold (biological process, GO:0009409)
- HSPA2 (HSP70 protein): involved in, ISS

response to heat (biological process, GO:0009408)
- HSPA2: involved in, ISS

wound healing (biological process, GO:0042060)
- IL8: involved in, ISS

cytoplasm (cellular component, GO:0005737)
- SYT1: located in, ISS

extracellular region (cellular component, GO:0005576)
- PRL (Prolactin): located in, ISS

plasma membrane (cellular component, GO:0005886)
- SYT1: located in, ISS

synaptic vesicle (cellular component, GO:0008021)
- SYT1: located in, ISS

Organism: Anser cygnoides
